Organism: Saccharomyces cerevisiae S288C
Source: Gene Ontology annotations
Aspect: cellular component
Evidence codes: IBA biological aspect of ancestor; IDA direct assay; IEA electronic annotation; IPI physical interaction

Genes annotated directly (43):
- CWC25 (U2-type spliceosomal complex subunit CWC25): part of, IPI PMID:11884590
- CEF1 (Cef1p): part of, IDA PMID:10092627; IPI PMID:11884590; IPI PMID:16357217; IEA; 1 more
- ISY1 (Isy1p): part of, IDA PMID:11018040; IPI PMID:11884590; IPI PMID:16357217; IBA; 1 more
- BUD13 (Bud13p): part of, IPI PMID:11884590
- SPP2 (spliceosome ATPase-activating subunit SPP2): part of, IPI PMID:11884590
- PRP21 (Prp21p): part of, IPI PMID:11884590
- CWC22 (U2-type spliceosomal complex subunit CWC22): part of, IPI PMID:11884590
- SNU114 (U5 snRNP GTPase SNU114): part of, IPI PMID:11884590; IEA
- CWC2 (active spliceosome conformation promoter CWC2): part of, IPI PMID:11884590; IPI with PRP19 PMID:12088152; IBA
- CWC23 (U2-type spliceosomal complex subunit CWC23): part of, IPI PMID:11884590
- PRP46 (mRNA splicing protein PRP46): part of, IPI PMID:11884590; IPI with NTC20 PMID:12088152; IPI with SYF1 PMID:12088152; IPI with CLF1 PMID:12088152; 3 more
- CWC21 (U2-type spliceosomal complex subunit CWC21): part of, IPI PMID:11884590
- SMB1 (mRNA splicing protein SMB1): part of, IPI PMID:11884590
- RSE1 (U2 snRNP complex subunit RSE1): part of, IPI PMID:11884590
- PRP22 (DEAH-box ATP-dependent RNA helicase PRP22): part of, IPI PMID:11884590
- PRP8 (U4/U6-U5 snRNP complex subunit PRP8): part of, IPI PMID:11884590; IEA
- SYF1 (mRNA splicing protein SYF1): part of, IDA PMID:11842115; IPI PMID:11884590; IPI PMID:16357217; IBA
- SMD3 (mRNA splicing protein SMD3): part of, IPI PMID:11884590
- PRP9 (SF3a splicing factor complex subunit PRP9): part of, IPI PMID:11884590
- ECM2 (Pre-mRNA-splicing factor ECM2): part of, IPI PMID:11884590; IBA
- SYF2 (Syf2p): part of, IDA PMID:11842115; IPI PMID:11884590; IPI PMID:16357217
- PRP19: part of, IPI PMID:11884590; IPI PMID:16357217; IDA PMID:8194532; IEA; 1 more
- CWC27 (putative peptidylprolyl isomerase CWC27): part of, IPI PMID:11884590
- SMD1 (mRNA splicing protein SMD1): part of, IPI PMID:11884590
- LEA1 (U2 snRNP complex subunit LEA1): part of, IPI PMID:11884590
- CUS1 (U2 snRNP complex subunit CUS1): part of, IPI PMID:11884590
- IST3 (U2 snRNP complex subunit IST3): part of, IPI PMID:11884590
- CWC24 (U2-type spliceosomal complex subunit CWC24): part of, IPI PMID:11884590
- SMD2 (mRNA splicing protein SMD2): part of, IPI PMID:11884590; IEA
- BRR2 (ATP-dependent RNA helicase BRR2): part of, IPI PMID:11884590
- PRP45 (mRNA splicing protein PRP45): part of, IPI PMID:11884590
- HSH155 (U2 snRNP complex subunit HSH155): part of, IPI PMID:11884590
- MSL1 (U2 snRNP complex subunit MSL1): part of, IPI PMID:11884590
- CLF1 (Clf1p): part of, IDA PMID:11842115; IPI PMID:11884590; IPI PMID:16357217; IBA
- PRP11 (spliceosome assembly protein PRP11): part of, IPI PMID:11884590
- NTC20 (Ntc20p): part of, IDA PMID:11018040; IPI PMID:11884590; IPI PMID:16357217
- SNT309 (Snt309p): part of, IPI PMID:11884590; IPI PMID:16357217; IDA PMID:9528791
- CWC15 (U2-type spliceosomal complex subunit CWC15): part of, IPI PMID:11884590
- SMX3 (mRNA splicing protein SMX3): part of, IPI PMID:11884590
- CDC40 (Cdc40p): part of, IPI PMID:11884590
- BUD31 (U2 snRNP complex subunit BUD31): part of, IPI PMID:11884590
- YJU2 (mRNA splicing protein YJU2): part of, IPI PMID:11884590
- SLU7 (mRNA splicing protein SLU7): part of, IPI PMID:11884590

GO term: Prp19 complex
A protein complex consisting of Prp19 and associated proteins that is involved in the transition from the precatalytic spliceosome to the activated form that catalyzes step 1 of splicing, and which remains associated with the spliceosome through the second catalytic step. It is widely conserved, found in both yeast and mammals, though the exact composition varies. In S. cerevisiae, it contains Prp19p, Ntc20p, Snt309p, Isy1p, Syf2p, Cwc2p, Prp46p, Clf1p, Cef1p, and Syf1p.
Identifier: GO:0000974
Parent terms: is a protein-containing complex
